Organism: Homo sapiens
Source: Harmonizome dataset GeneRIF Biological Term Annotations
Set type: biological term
Association: gene-biological term associations from literature-supported statements describing functions of genes
Measurement: association by literature curation

Genes (2):
HMGCR, PPARG

Gene set: mevastatin
A carboxylic ester that is pravastatin that is lacking the allylic hydroxy group and in which the lactone moiety has been hydrolysed to the corresponding delta-hydroxy-carboxylic acid. A hydroxymethylglutaryl-CoA reductase inhibitor (statin) isolated from Penicillium citrinum and from Penicillium brevicompactum, its clinical use as a lipid-regulating drug ceased following reports of toxicity in animals. (Chemical Entities of Biological Interest Ontology, CHEBI_34848)
